spinal muscular atrophy with respiratory distress type 2
Homo sapiens, GenCC gene-disease validity submissions

Identifier: MONDO:0018450

Genes (1):
- LAS1L (LAS1 like ribosome biogenesis factor): supportive (unknown, Orphanet) PMID:24647030
